Reduced quantity of Von Willebrand factor
Homo sapiens, Human Phenotype Ontology gene annotations

Decreased quantity of von Willebrand factor.

Identifier: HP:0012147
Parent terms: is a Abnormality of von Willebrand factor

Genes with this phenotype in their diseases (2):
- NBEAL2 (neurobeachin like 2): gray platelet syndrome (OMIM:139090)
- VWF (von Willebrand factor): von Willebrand disease 1 (OMIM:193400)
